GO term: copper ion transmembrane transport
Species: Dictyostelium discoideum
Database: Gene Ontology annotations
Description: The directed movement of copper cation across a membrane.
Identifier: GO:0035434
Synonyms: copper cation transmembrane transport; copper ion membrane transport
Parent terms: is a copper ion transport; is a monoatomic cation transmembrane transport
Aspect: biological process
Evidence codes: IBA biological aspect of ancestor; IEA electronic annotation

Genes annotated directly: involved in, IEA (4):
- atp7a (P-type ATPase)
- DDB_G0269590 (P-type ATPase)
- DDB_G0273235 (P-type ATPase)
- DDB_G0273675 (P-type ATPase)

Genes annotated directly: involved in, IEA; IBA (4):
DDB_G0287959, p80, DDB_G0285545, DDB_G0270186
